cyproheptadine hydrochloride
Homo sapiens, DSigDB

Evidence: PubChem bioassay activity

Targets (10):
- CACNA1H (calcium voltage-gated channel subunit alpha1 H)
- CHRM4 (cholinergic receptor muscarinic 4)
- KCNH2 (potassium voltage-gated channel subfamily H member 2): Potency 10.0 uM
- DRD1 (dopamine receptor D1)
- DRD2 (dopamine receptor D2)
- CHRM5 (cholinergic receptor muscarinic 5)
- CHRM1 (cholinergic receptor muscarinic 1)
- DRD3 (dopamine receptor D3)
- ABCB1 (ATP binding cassette subfamily B member 1)
- WEE1 (WEE1 G2 checkpoint kinase)
